protein serine/threonine phosphatase activity
Rattus norvegicus, Gene Ontology annotations

Catalysis of the reaction: protein serine phosphate + H2O = protein serine + phosphate, and protein threonine phosphate + H2O = protein threonine + phosphate.

Identifier: GO:0004722
Synonyms: serine/threonine specific protein phosphatase activity
Parent terms: is a phosphoprotein phosphatase activity
Child terms with annotated genes: calcium-dependent protein serine/threonine phosphatase activity (6); [pyruvate dehydrogenase (acetyl-transferring)]-phosphatase activity (2); RNA polymerase II CTD heptapeptide repeat phosphatase activity (10); myosin phosphatase activity (1); MAP kinase serine/threonine phosphatase activity (2)
Aspect: molecular function
Evidence codes: EXP inferred from experiment; IBA biological aspect of ancestor; IDA direct assay; IEA electronic annotation; IMP mutant phenotype; ISO sequence orthology; ISS sequence or structural similarity; TAS traceable author statement

Genes annotated directly (19):
- Ppp2cb (protein phosphatase 2 catalytic subunit beta): enables, IMP (has input Map1b; positively regulates microtubule binding) PMID:10640627; IDA PMID:11884620; IDA PMID:16519540; IEA; 2 more
- Phlpp2 (PH domain and leucine rich repeat protein phosphatase 2): enables, IDA PMID:20089132; IEA; ISO
- Ppp5c (protein phosphatase 5, catalytic subunit): enables, EXP PMID:11523989; EXP PMID:11969423; IDA (has input UniProtKB:P19332; part of response to arachidonate) PMID:15546861; IEA; 3 more
- Pdp1 (pyruvate dehydrogenase phosphatase catalytic subunit 1): enables, IMP PMID:15210124; IEA; ISO
- Ppp2ca (protein phosphatase 2 catalytic subunit alpha): contributes to, ISO | enables, IMP (has input Map1b; positively regulates microtubule binding; has input Map2; positively regulates microtubule binding) PMID:10640627; IDA PMID:16519540; TAS PMID:2461222; IEA; 3 more
- LOC134478873 (serine/threonine-protein phosphatase PP1-beta catalytic subunit-like): enables, IBA
- Phlpp1 (PH domain and leucine rich repeat protein phosphatase 1): enables, IDA PMID:20089132; IEA; ISS; IBA; 1 more
- Dusp12 (dual specificity phosphatase 12): enables, EXP PMID:10913113; IEA
- Ilkap (ILK associated serine/threonine phosphatase): enables, IDA PMID:9857069; IEA; IBA
- Ppm1f (protein phosphatase, Mg2+/Mn2+ dependent, 1F): enables, IDA PMID:10456318; TAS; IEA; ISS; 2 more
- Ppm1e (protein phosphatase, Mg2+/Mn2+ dependent, 1E): enables, IDA (has input Camk4) PMID:11726284; IDA PMID:12807427; TAS; IEA; 2 more
- Ppp3ca (protein phosphatase 3 catalytic subunit alpha): enables, IDA PMID:12135494; EXP PMID:1322410; EXP PMID:24018048; TAS; 2 more
- Ppm1k (protein phosphatase, Mg2+/Mn2+ dependent, 1K): enables, EXP PMID:29779826; IEA; ISO
- Ppp6c (protein phosphatase 6, catalytic subunit): enables, IMP PMID:8077208; IEA; ISS; IBA; 1 more
- Ppp1ca (protein phosphatase 1 catalytic subunit alpha): enables, TAS; IEA; ISS; IBA; 1 more
- Ppp1cb (protein phosphatase 1 catalytic subunit beta): enables, TAS; IEA; IBA; ISO
- Ppp1cc (protein phosphatase 1 catalytic subunit gamma): enables, TAS; IEA; ISS; IBA; 1 more
- Ppp3cb (protein phosphatase 3 catalytic subunit beta): enables, TAS; IEA; ISS; ISO
- Pdp2 (pyruvate dehydrogenase phosphatase catalytic subunit 2): enables, IDA PMID:20801214; IEA

Genes annotated directly: enables, IEA; IBA (7):
Cdc14a, Pp2d1, Ppef2, Ppm1h, Ppm1n, Ppp2cal1, Tab1

Genes annotated directly: enables, IEA (18):
Mtmr4 Dusp28 Ctdp1 Dusp8 Ctdspl Dusp23 Ptpmt1 Dusp26 Cpped1 Ssh3 Dusp14l1 Ppm1m Ctdsp2 Ssh2 Dusp22 Dusp9 Dusp16 Dusp15

Genes annotated directly: enables, IEA; ISO (21):
Ppa2, Dusp4, Dusp6, Dusp2, Cdc14b, Mtmr3, Ctdsp1, Ssu72, Ppp3cc, Dusp10, Timm50, Dusp14, Ppm1l, Ssh1, Dusp13b, Dusp21, Dusp3, Bckdk, Cdkn3, Dusp13a, Ripk1

Genes annotated directly: enables, IEA; IBA; ISO (5):
Ppm1a, Ppm1b, Ppm1d, Ppm1j, Pptc7

Genes annotated directly: enables, IEA; ISS; ISO (9):
- Ctdspl2 (CTD small phosphatase like 2)
- Dusp1 (dual specificity phosphatase 1)
- Dusp18 (dual specificity phosphatase 18)
- Dusp29 (dual specificity phosphatase 29)
- Dusp5 (dual specificity phosphatase 5)
- Dusp7 (dual specificity phosphatase 7)
- Pdxp (pyridoxal phosphatase)
- Pten (phosphatase and tensin homolog)
- Rpap2 (RNA polymerase II associated protein 2)

Genes annotated directly: enables, IEA; ISS; IBA; ISO (6):
- Ublcp1 (ubiquitin-like domain containing CTD phosphatase 1)
- Ctdnep1 (CTD nuclear envelope phosphatase 1)
- Ppef1 (protein phosphatase with EF-hand domain 1)
- Pgam5 (PGAM family member 5, mitochondrial serine/threonine protein phosphatase)
- Ppm1g (protein phosphatase, Mg2+/Mn2+ dependent, 1G)
- Ppp4c (protein phosphatase 4, catalytic subunit)

Genes annotated directly: enables, ISO (5):
- Fig4 (FIG4 phosphoinositide 5-phosphatase)
- Lck (LCK proto-oncogene, Src family tyrosine kinase)
- Epm2a (EPM2A glucan phosphatase, laforin)
- Ppp2r1a (protein phosphatase 2 scaffold subunit A alpha)
- Eya1 (EYA transcriptional coactivator and phosphatase 1)

Further genes annotated to more specific terms (3):
- Ppa1 (inorganic pyrophosphatase 1)
- Ppp2r3b (protein phosphatase 2, regulatory subunit B'', beta)
- Rprd1b (regulation of nuclear pre-mRNA domain containing 1B)
